Organism: Homo sapiens
Source: Gene Ontology annotations
Aspect: biological process
Evidence codes: IDA direct assay; TAS traceable author statement

Genes annotated directly (2):
- PLK3 (polo like kinase 3): involved in, TAS PMID:21264284
- CIB1 (calcium and integrin binding 1): involved in, IDA PMID:21264284

GO term: endomitotic cell cycle
A mitotic cell cycle in which chromosomes are replicated and sister chromatids separate, but spindle formation, nuclear membrane breakdown and nuclear division do not occur, resulting in an increased number of chromosomes in the cell.
Identifier: GO:0007113
Parent terms: is a mitotic cell cycle
